Gene group: Myosin heavy chains, class III (MYO3)
Species: Homo sapiens
Database: HGNC gene groups
Description: Class III myosins (MYO3) are novel in that they contain an amino-terminal kinase domain connected to the canonical myosin motor domain. References: PMID:25822849.
Identifier: HGNC group 1099
Parent terms: subgroup of Myosin heavy chains; subgroup of Germinal centre like kinase family

Members (2):
- MYO3B (myosin IIIB)
- MYO3A (myosin IIIA)
